Organism: Homo sapiens
Source: Alliance of Genome Resources disease annotations
Evidence codes: IAGP association of genotype and phenotype

Associated genes (1):
- DNAH1 (dynein axonemal heavy chain 1): implicated, IAGP

Disease: primary ciliary dyskinesia 37
A primary ciliary dyskinesia that has material basis in homozygous mutation in the DNAH1 gene on chromosome 3p21.
Identifier: DOID:0080266
Parent terms: is a primary ciliary dyskinesia
